# RPS6KA1 (ribosomal protein S6 kinase A1)

Organism: Homo sapiens
Source: KEA3, STRING.bind library
Content: physical partners from STRING

Interacting proteins (22):
- GRN (granulin precursor)
- AP2A1 (adaptor related protein complex 2 subunit alpha 1)
- MAGI1 (membrane associated guanylate kinase, WW and PDZ domain containing 1)
- AKAP8 (A-kinase anchoring protein 8)
- AP2B1 (adaptor related protein complex 2 subunit beta 1)
- CDC34 (cell division cycle 34, ubiquitin conjugating enzyme)
- L1CAM (L1 cell adhesion molecule)
- AP2M1 (adaptor related protein complex 2 subunit mu 1)
- AP2A2 (adaptor related protein complex 2 subunit alpha 2)
- WWC1 (WW and C2 domain containing 1)
- SH3GL2 (SH3 domain containing GRB2 like 2, endophilin A1)
- TLK2 (tousled like kinase 2)
- CLTC (clathrin heavy chain)
- CLTA (clathrin light chain A)
- RPS6KA3 (ribosomal protein S6 kinase A3)
- YBX1 (Y-box binding protein 1)
- AP2S1 (adaptor related protein complex 2 subunit sigma 1)
- MAPK1 (mitogen-activated protein kinase 1)
- MEFV (MEFV innate immunity regulator, pyrin)
- MASTL (microtubule associated serine/threonine kinase like)
- FBXO15 (F-box protein 15)
- RPS6KA2 (ribosomal protein S6 kinase A2)
